Organism: Mus musculus
Source: Gene Ontology annotations
Aspect: biological process
Evidence codes: IBA biological aspect of ancestor; IDA direct assay; IEA electronic annotation; IMP mutant phenotype; ISO sequence orthology; ISS sequence or structural similarity; NAS non-traceable author statement

Genes annotated directly (24):
- Peak1 (pseudopodium-enriched atypical kinase 1): involved in, ISS; IEA; ISO
- Fermt2 (fermitin family member 2): involved in, IMP PMID:18483218; IEA; ISO
- Dlc1 (deleted in liver cancer 1): acts upstream of or within, IMP PMID:15710412
- Ptk2b (PTK2 protein tyrosine kinase 2 beta): involved in, ISO
- Bcl2 (B cell leukemia/lymphoma 2): acts upstream of or within, IMP (occurs in renal proximal tubule) PMID:15292044; IMP (occurs in collecting duct) PMID:15292044
- Cgnl1 (cingulin-like 1): acts upstream of or within, IMP PMID:29016873
- Coro2b (coronin, actin binding protein, 2B): acts upstream of or within, IMP PMID:29162887 | involved in, IBA
- Ajuba (ajuba LIM protein): acts upstream of or within, IMP PMID:15728191
- Ptprk (protein tyrosine phosphatase receptor type K): involved in, ISO
- Ston1 (stonin 1): acts upstream of or within, IMP PMID:26437238
- Cttn (cortactin): involved in, ISS; IBA; ISO; IEA
- Pdpk1 (3-phosphoinositide dependent protein kinase 1): involved in, ISO
- Thsd1 (thrombospondin, type I, domain 1): involved in, ISS; ISO
- Pxn (paxillin): acts upstream of or within, IDA PMID:14636584
- Itgav (integrin alpha V): involved in, NAS PMID:12878490
- Arhgap6 (Rho GTPase activating protein 6): acts upstream of or within, IDA PMID:10699171
- Rhpn1 (rhophilin, Rho GTPase binding protein 1): acts upstream of or within, IMP PMID:25071083
- Pip5k1a (phosphatidylinositol-4-phosphate 5-kinase, type 1 alpha): involved in, ISS; IEA; ISO
- Sorbs1 (sorbin and SH3 domain containing 1): involved in, IDA PMID:9461600
- Bcr (BCR activator of RhoGEF and GTPase): involved in, ISS; IEA; ISO
- Tspan11 (tetraspanin 11): involved in, IMP PMID:31030082
- Itga2 (integrin alpha 2): involved in, ISO; IEA
- Thy1 (thymus cell antigen 1, theta): involved in, ISS; ISO
- Tesk2 (testis-specific kinase 2): involved in, ISS; ISO; IEA

Genes annotated directly: involved in, IEA; ISO (9):
Actn2, Src, Whamm, Rcc2, Actn3, Actn1, Rhod, Cdh11, Taok2

GO term: focal adhesion assembly
The aggregation and bonding together of a set of components to form a focal adhesion, a complex of intracellular signaling and structural proteins that provides a structural link between the internal actin cytoskeleton and the ECM, and also function as a locus of signal transduction activity.
Identifier: GO:0048041
Parent terms: is a cell-substrate junction assembly; part of cell-matrix adhesion
